Phenotype: resistance to chemicals: decreased (phenethyl isothiocyanate)
Species: Saccharomyces cerevisiae S288C
Database: Saccharomyces Genome Database phenotype annotations
Parent terms: is a resistance to chemicals: decreased

Genes whose perturbation gives this phenotype (3):
- CAF20 (Caf20p): null, classical genetics, increase sensitivity to PEITC using both a spot test and colony count analyses PMID:39596839
- ECM32 (RNA helicase): null, classical genetics, increase sensitivity to PEITC using both a spot test and colony count analyses PMID:39596839
- TIF2 (translation initiation factor eIF4A): null, classical genetics, increase sensitivity to PEITC using both a spot test and colony count analyses PMID:39596839
